GO term: fructose import across plasma membrane
Species: Saccharomyces cerevisiae S288C
Database: Gene Ontology annotations
Description: The directed movement of fructose substance from outside of a cell, across the plasma membrane and into the cytosol.
Identifier: GO:1990539
Synonyms: fructose uptake
Parent terms: is a fructose transmembrane transport; is a hexose import across plasma membrane
Aspect: biological process
Evidence codes: IEA electronic annotation; IGI genetic interaction

Genes annotated directly (2):
- HXK1 (hexokinase 1): involved in, IGI with HXK2 PMID:6300872; IEA
- HXK2 (hexokinase 2): involved in, IGI with HXK1 PMID:6300872; IEA
